Disease: telangiectasis
Species: Danio rerio
Database: Alliance of Genome Resources disease annotations
Description: Permanent dilation of preexisting blood vessels (CAPILLARIES; ARTERIOLES; VENULES) creating small focal red lesions, most commonly in the skin or mucous membranes. It is characterized by the prominence of skin blood vessels, such as vascular spiders.
Identifier: DOID:1272
Synonyms: spider vein; spider veins; Telangiectases; telangiectasia; telangiectasias
Parent terms: is a peripheral vascular disease
Child terms with annotated genes: CREST syndrome (1); hypotrichosis-lymphedema-telangiectasia syndrome (1); hereditary hemorrhagic telangiectasia (10); ataxia telangiectasia (19); retinal telangiectasia (4)
Evidence codes: IEA electronic annotation; TAS traceable author statement

Associated genes (3):
- stn1 (STN1 subunit of CST complex): implicated, TAS PMID:27432940
- fermt1 (FERM domain containing kindlin 1): implicated via orthology, IEA based on FERMT1 (Hsa)
- pik3ca (phosphatidylinositol-4,5-bisphosphate 3-kinase, catalytic subunit alpha): implicated via orthology, IEA based on PIK3CA (Hsa)

Further genes annotated to more specific terms (35):
- pnkp (polynucleotide kinase 3'-phosphatase)
- smad4b (SMAD family member 4b)
- tnfb (tumor necrosis factor b (TNF superfamily, member 2))
- atr (ATR checkpoint kinase)
- vegfab (vascular endothelial growth factor Ab)
- hdac4 (histone deacetylase 4)
- tnfa (tumor necrosis factor a (TNF superfamily, member 2))
- pcna (proliferating cell nuclear antigen)
- eng (endoglin)
- mre11a (MRE11 homolog A, double strand break repair nuclease)
- il6 (interleukin 6 (interferon, beta 2))
- pik3r5 (phosphoinositide-3-kinase, regulatory subunit 5)
- baxa (BCL2 associated X, apoptosis regulator a)
- hspa8 (heat shock protein 8)
- fbn1 (fibrillin 1)
- atm (ATM serine/threonine kinase)
- smad4a (SMAD family member 4a)
- baxb (BCL2 associated X, apoptosis regulator b)
- tp53 (tumor protein p53)
- tp73 (tumor protein p73)
- hspa1b (heat shock protein family A (Hsp70) member 1B)
- bmp10 (bone morphogenetic protein 10)
- kdr (kinase insert domain receptor (a type III receptor tyrosine kinase))
- ifng1r (interferon gamma related)
- gdf2 (growth differentiation factor 2)
- sox18 (SRY-box transcription factor 18)
- hsc70 (heat shock cognate 70)
- ifng1 (interferon gamma 1)
- acvrl1 (activin A receptor like type 1)
- tp63 (tumor protein p63)
- vegfaa (vascular endothelial growth factor Aa)
- tgfb1a (transforming growth factor, beta 1a)
- tgfb1b (transforming growth factor, beta 1b)
- crb1 (crumbs cell polarity complex component 1)
- bik (BCL2 interacting killer)
